thymus gland disease
Danio rerio, Alliance of Genome Resources disease annotations

disease of thymus gland

Identifier: DOID:533
Synonyms: disease of thymus gland; thymus gland disorder
Parent terms: is a endocrine system disease; is a lymphatic system disease
Child terms with annotated genes: Thymus Neoplasms (5)
Evidence codes: IEA electronic annotation

Associated genes (1):
- foxn1 (forkhead box N1): implicated via orthology, IEA based on Foxn1 (Rno)

Further genes annotated to more specific terms (5):
aqp4, dnmt3ba, dnmt3bb.1, dnmt3bb.2, dnmt3bb.3
